GO term: habituation
Species: Mus musculus
Database: Gene Ontology annotations
Description: A decrease in a behavioral response to a repeated stimulus. This is exemplified by the failure of a person to show a startle response to a loud noise that has been repeatedly presented.
Identifier: GO:0046959
Parent terms: is a nonassociative learning
Aspect: biological process
Evidence codes: IMP mutant phenotype

Genes annotated directly (8):
- Drd1 (dopamine receptor D1): acts upstream of or within, IMP PMID:11985822
- Comt (catechol-O-methyltransferase): acts upstream of or within, IMP PMID:17707921
- Atp1a3 (ATPase, Na+/K+ transporting, alpha 3 polypeptide): acts upstream of or within, IMP PMID:26501181
- Kalrn (kalirin, RhoGEF kinase): acts upstream of or within, IMP PMID:23116210
- Epm2a (epilepsy, progressive myoclonic epilepsy, type 2 gene alpha): acts upstream of or within, IMP PMID:12019206
- Dgki (diacylglycerol kinase, iota): acts upstream of or within, IMP PMID:21119615
- Ckap5 (cytoskeleton associated protein 5): acts upstream of or within, IMP PMID:23936366
- Shank1 (SH3 and multiple ankyrin repeat domains 1): involved in, IMP PMID:21695253
